bicarbonate transmembrane transporter activity
Xenopus laevis, Gene Ontology annotations

Enables the transfer of bicarbonate from one side of a membrane to the other. Bicarbonate is the hydrogencarbonate ion, HCO3-.

Identifier: GO:0015106
Synonyms: hydrogencarbonate transmembrane transporter activity
Parent terms: is a transmembrane transporter activity
Child terms with annotated genes: monoatomic cation:bicarbonate symporter activity (2); bicarbonate:monoatomic anion antiporter activity (1)
Aspect: molecular function
Evidence codes: IEA electronic annotation; ISS sequence or structural similarity

Genes annotated directly (4):
- slc4a7.L (solute carrier family 4, sodium bicarbonate cotransporter, member 7 L homeolog): enables, IEA
- cftr.L (cystic fibrosis transmembrane conductance regulator L homeolog): enables, ISS
- slc4a7.S (solute carrier family 4, sodium bicarbonate cotransporter, member 7 S homeolog): enables, IEA
- slc4a8.S (solute carrier family 4, sodium bicarbonate cotransporter, member 8 S homeolog): enables, IEA

Further genes annotated to more specific terms (3):
slc4a4.L, slc4a4.S, slc4a9.L
